# Abnormal nasal morphology

Organism: Homo sapiens
Source: Enrichr library DisGeNET
Set type: genes associated with a disease
Resource: https://www.disgenet.org

Genes (19):
AKT3, CCND2, CITED2, ERCC1, ERCC2, ERCC5, ERCC6, GATA4, GATA5, GATA6, GDF1, GJA5, JAG1, NKX2-5, NKX2-6, PIK3R2, SF3B4, TWIST2, ZFPM2
